MAK (male germ cell associated kinase)
Homo sapiens, KEA3, PhosphoNetworks.rawKSI library

Content: substrates found on protein microarrays (PhosphoNetworks)

Substrates (29):
RBBP5, NEK3, RSBN1, WDR45B, CHGB, NDUFB4, TMEM50B, TBC1D10B, FIP1L1, TSPAN2, ECHS1, MLX, TRIM26, KHDRBS2, NEUROD1, NFATC4, HCLS1, CBL, CSDE1, RPA2, HLCS, MYRF, EXOSC7, TIMM23, CTTN,
CREM, CSRP3, ASAP3, PTBP1
